lithium:proton antiporter activity
Macaca mulatta, Gene Ontology annotations

Enables the transfer of a solute or solutes from one side of a membrane to the other according to the reaction: Li+(in) + H+(out) = Li+(out) + H+(in).

Identifier: GO:0010348
Synonyms: lithium:hydrogen antiporter activity
Parent terms: is a metal cation:proton antiporter activity
Aspect: molecular function
Evidence codes: IEA electronic annotation

Genes annotated directly (1):
- SLC9B2 (solute carrier family 9 member B2): enables, IEA
